Gene list: PMC8009959-41598 2021 86683 MOESM1 ESM.xlsx-XP-CLR LR-gene Name DCLK3
Species: Homo sapiens
Database: Enrichr library Rummagene kinases
Study: PMC8009959
Set type: gene sets mined from supplementary tables of open-access papers
Resource: https://rummagene.com/

Genes (150):
RASSF9, SEMA5A, CDHR2, CAPZB, FARS2, GRIK1, ANTXR1, POP4, MPP7, MAST4, ZBTB21, RELN, PAX5, LDLRAD4, ATP9A, ITGA9, MON1B, ZFYVE16, SASH1, TMPRSS13, SHISAL1, CEP192, RAB11FIP2, TOX2, RELL1,
BPIFC, EDAR, MVB12B, PCED1B, NMNAT2, MAP2, EIF4H, KCNQ3, PDGFD, ERBB4, PKHD1L1, ITGB4, DOCK1, RPS6KL1, DCDC2, PMP22, PANX1, NTS, EDNRA, MSI2, DAB2, IMMP1L, GRAMD1A, FHL2, FAF1,
COLGALT2, WRN, ASTN2, NELFCD, TMEM184C, MFSD11, CSMD2, ELN, ARHGEF3, UNC5D, SLC22A13, KCNIP4, DNAH11, OCA2, UNC93A, EYA2, ELF1, DOCK5, NDFIP1, TBC1D5, DOCK10, CAMK2D, HEYL, ADAMTS18, OSBPL3,
KCNJ5, TEKT3, TTC7B, CUX1, TCERG1L, ARHGAP26, USP1, GRM8, NCK2, CACNA1C, FAM151B, MYBPC3, THRB, UBASH3A, NFASC, ETS1, PRKAR1B, ARSJ, PLD5, CNIH3, ANKRD34B, ZNF516, ALK, SWT1, RSPH1,
ARHGAP10, BRINP3, AMPH, IYD, FRMD4A, DAPK1, RIMS2, FAM91A1, SH3BP4, ZBTB35, CDCA2, SLC39A12, GLI2, PCSK2, APP, LIMK1, TGFBRAP1, NEK10, DOCK7, PPIE, ANK2, LAT2, KCTD16, PARVB, AREL1,
SYT1, ADAM28, SLC36A3, ARID1B, NPNT, RBPMS, RAD51AP1, NCALD, USH2A, MSRA, ITSN1, ABCA13, SH2B2, TGFBR2, PKP1, SP4, ZNF831, PALM2AKAP2, SIL1, TRIB2, KCNH8, UGT8, PALLD, LOXL2, RASGRF2
